Set: HP_FACIAL_HEMANGIOMA
Species: Homo sapiens
Database: MSigDB 2026.2.Hs, Human Phenotype Ontology
Description: Facial hemangioma. Hemangioma, a benign tumor of the vascular endothelial cells, occurring in the face. [https://orcid.org/0000-0002-0736-9199]
Exact source: HP:0000329

Members (22):
- ASXL1 (ASXL transcriptional regulator 1)
- CCDC22 (CCC complex scaffolding subunit CCDC22)
- CD96 (CD96 molecule)
- DHCR7 (7-dehydrocholesterol reductase)
- DPYSL5 (dihydropyrimidinase like 5)
- ESCO2 (establishment of sister chromatid cohesion N-acetyltransferase 2)
- GLI3 (GLI family zinc finger 3)
- GNA14 (G protein subunit alpha 14)
- GNAQ (G protein subunit alpha q)
- KLHL20 (kelch like family member 20)
- MGAT2 (alpha-1,6-mannosyl-glycoprotein 2-beta-N-acetylglucosaminyltransferase)
- POR (cytochrome p450 oxidoreductase)
- PPP1CB (protein phosphatase 1 catalytic subunit beta)
- RBM8A (RNA binding motif protein 8A)
- RECQL4 (RecQ like helicase 4)
- SETBP1 (SET binding protein 1)
- SLC26A2 (solute carrier family 26 member 2)
- SRD5A3 (steroid 5 alpha-reductase 3)
- STAC3 (SH3 and cysteine rich domain 3)
- TRPM3 (transient receptor potential cation channel subfamily M member 3)
- VPS35L (VPS35 endosomal protein sorting factor like)
- WASHC5 (WASH complex subunit 5)
